Compound: VITAMIN A
Species: Homo sapiens
Database: DGIdb

Targets (27):
- RBP3 (retinol binding protein 3): NCI
- NFE2L2 (NFE2 like bZIP transcription factor 2): DTC
- CFTR (CF transmembrane conductance regulator): NCI
- TGM2 (transglutaminase 2): NCI
- VDR (vitamin D receptor): NCI
- ALDH1A2 (aldehyde dehydrogenase 1 family member A2): NCI
- NR2C2 (nuclear receptor subfamily 2 group C member 2): agonist; GuideToPharmacology
- KCNH2 (potassium voltage-gated channel subfamily H member 2): DTC
- TAT (tyrosine aminotransferase): NCI
- GJA1 (gap junction protein alpha 1): NCI
- RARA (retinoic acid receptor alpha): DTC
- ALDH1A1 (aldehyde dehydrogenase 1 family member A1): DTC, PharmGKB
- ESR1 (estrogen receptor 1): DTC
- RPS19 (ribosomal protein S19): NCI
- TNFRSF8 (TNF receptor superfamily member 8): NCI
- UMOD (uromodulin): NCI
- THBS1 (thrombospondin 1): NCI
- TG (thyroglobulin): NCI
- RXRG (retinoid X receptor gamma): TTD
- AR (androgen receptor): DTC
- RAB40B (RAB40B, member RAS oncogene family): TTD
- SCD (stearoyl-CoA desaturase): NCI
- BAX (BCL2 associated X, apoptosis regulator): NCI
- GSR (glutathione-disulfide reductase): NCI
- LDLR (low density lipoprotein receptor): NCI
- PLAU (plasminogen activator, urokinase): NCI
- CXCL8 (C-X-C motif chemokine ligand 8): DTC
